transmembrane transport
Drosophila melanogaster, Gene Ontology annotations

The process in which a solute is transported across a lipid bilayer, from one side of a membrane to the other.

Identifier: GO:0055085
Synonyms: membrane transport
Parent terms: is a transport; is a cellular process
Child terms with annotated genes: amino acid transmembrane transport (60); xenobiotic transmembrane transport (1); nucleotide-sugar transmembrane transport (12); polyol transmembrane transport (1); carbohydrate transmembrane transport (37); monoatomic ion transmembrane transport (536); vacuolar transmembrane transport (1); phosphate ion transmembrane transport (15); vitamin transmembrane transport (6); oligopeptide transmembrane transport (7); RNA import into mitochondrion (3); alkanesulfonate transmembrane transport (1); sodium-dependent organic anion transport (2); sodium-independent organic anion transport (9); azole transmembrane transport (8); cytosol to endoplasmic reticulum transport (4); protein transmembrane transport (57); ammonium transmembrane transport (2); purine-containing compound transmembrane transport (10); pyrimidine-containing compound transmembrane transport (6); import across plasma membrane (58); export across plasma membrane (15); cytosol to Golgi apparatus transport (2); nucleoside transmembrane transport (6); nucleotide transmembrane transport (10); S-adenosyl-L-methionine transmembrane transport (1); polyamine transmembrane transport (1); sulfate transmembrane transport (15); carnitine transmembrane transport (3); O-acyl-L-carnitine transmembrane transport (2); carboxylic acid transmembrane transport (79); mitochondrial transmembrane transport (56)
Aspect: biological process
Further genes annotated only to more specific terms: 537
Evidence codes: IBA biological aspect of ancestor; IDA direct assay; IEA electronic annotation; IGI genetic interaction; IMP mutant phenotype; ISM sequence model; ISS sequence or structural similarity

Genes annotated directly (65):
- Grl40a (Gustatory receptor-like 40a): involved in, ISM PMID:36803935
- CG15706 (uncharacterized protein): involved in, ISM PMID:28878041
- mrva (minerva): involved in, IEA; ISM PMID:28878041
- bib (big brain): involved in, IEA; ISS PMID:15800049
- CG18549 (uncharacterized protein): involved in, ISM PMID:28878041; ISM PMID:34821824
- Grl62b (Gustatory receptor-like 62b): involved in, ISM PMID:36803935
- GrlHz (Gustatory receptor-like Holozoa): involved in, ISM PMID:36803935
- CG17637 (uncharacterized protein): involved in, IEA; ISM PMID:28878041
- Oatp58Db (Organic anion transporting polypeptide 58Db): involved in, IDA PMID:15347816; IEA
- CG4324 (uncharacterized protein): involved in, IEA; ISM PMID:28878041
- Grl36a (Gustatory receptor-like 36a): involved in, ISM PMID:36803935
- Sugb (Sugar baby): involved in, IEA; ISM PMID:28878041
- rtet (tetracycline resistance): involved in, IEA; ISM PMID:28878041
- CG14439 (uncharacterized protein): involved in, IEA; ISM PMID:28878041
- Grl58a (Gustatory receptor-like 58a): involved in, ISM PMID:36803935
- CG31103 (uncharacterized protein): involved in, IEA; ISM PMID:28878041
- Grl65a (Gustatory receptor-like 65a): involved in, ISM PMID:36803935
- Grl62a (Gustatory receptor-like 62a): involved in, ISM PMID:36803935
- CG12194 (uncharacterized protein): involved in, IEA; ISM PMID:28878041
- Cln3 (Cln3): involved in, ISM PMID:28878041
- Drip (drip): involved in, IDA PMID:15800049; IEA
- Oatp30B (Organic anion transporting polypeptide 30B): involved in, IDA PMID:15347816; IEA
- bumpel (brother of rumpel): involved in, IGI with rumpel, UniProtKB:Q1EHB4, rumpel, UniProtKB:Q8BYF6 PMID:34897385; IEA
- CG3168 (uncharacterized protein): involved in, IEA; ISM PMID:28878041
- Eglp4 (Entomoglyceroporin 4): involved in, IEA; ISS PMID:15800049
- Eglp3 (Entomoglyceroporin 3): involved in, IEA; ISS PMID:15800049
- st (scarlet): involved in, IMP PMID:33820991; IMP PMID:812484; IEA; IBA
- CG11537 (uncharacterized protein): involved in, IEA; ISM PMID:28878041
- CG31106 (uncharacterized protein): involved in, IEA; ISM PMID:28878041
- CG33233 (uncharacterized protein): involved in, IEA; ISM PMID:28878041
- trp (transient receptor potential): involved in, IDA PMID:17234592; IEA
- Grl36b (Gustatory receptor-like 36b): involved in, ISM PMID:36803935
- w (white): involved in, IMP PMID:10407069; IMP PMID:33820991; IMP PMID:812484; IEA; 1 more
- PMP34 (Peroxisomal Membrane Protein 34): involved in, ISS PMID:37759714
- phtf (phtf): involved in, ISM PMID:36803935
- bw (brown): involved in, IMP PMID:33820991; IEA; ISS; IBA
- jef (jet fuel): involved in, ISM PMID:28878041
- CG33234 (uncharacterized protein): involved in, IEA; ISM PMID:28878041
- CG31272 (uncharacterized protein): involved in, IEA; ISM PMID:28878041
- rumpel (rumpel): involved in, IGI with bumpel, UniProtKB:Q1EHB4, bumpel, UniProtKB:Q8BYF6 PMID:34897385; IEA
- Grl62c (Gustatory receptor-like 62c): involved in, ISM PMID:36803935
- CG15221 (uncharacterized protein): involved in, IEA; ISM PMID:28878041
- CG12783 (uncharacterized protein): involved in, IEA; ISM PMID:28878041
- CG31663 (uncharacterized protein): involved in, ISM PMID:28878041
- Grl43a (Gustatory receptor-like 43a): involved in, ISM PMID:36803935
- Eglp2 (Entomoglyceroporin 2): involved in, IEA; ISS PMID:15800049
- CG3690 (uncharacterized protein): involved in, IEA; ISM PMID:28878041
- CG18281 (uncharacterized protein): involved in, IEA; ISM PMID:28878041
- Eglp1 (Entomoglyceroporin 1): involved in, IEA; ISS PMID:15800049
- CG14621 (uncharacterized protein): involved in, ISS; IBA
- kumpel (kin of rumpel): involved in, IGI with rumpel, bumpel PMID:34897385; IEA
- SP1173 (SP1173): involved in, ISM PMID:28878041
- CG2121 (uncharacterized protein): involved in, ISM PMID:28878041
- Prip (prip): involved in, IEA; ISS PMID:15800049
- Atet (ABC transporter expressed in trachea): involved in, IDA PMID:26544939; IBA; IEA
- Cln7 (Cln7): involved in, IEA; ISM PMID:28878041
- CG4928 (uncharacterized protein): involved in, ISM PMID:28878041
- spin (spinster): involved in, IEA; ISM PMID:28878041
- Oatp33Eb (Organic anion transporting polypeptide 33Eb): involved in, IDA PMID:15347816; IEA
- CG5281 (uncharacterized protein): involved in, ISS
- senju (senju): involved in, IBA
- l(2)03659 (lethal (2) 03659): involved in, IDA PMID:28176814; IEA; IBA
- CG5078 (uncharacterized protein): involved in, IEA; ISM PMID:28878041
- CG14691 (uncharacterized protein): involved in, IEA; ISM PMID:28878041
- shakB (shaking B): involved in, IMP PMID:19084406

Genes annotated directly: involved in, IEA (276):
MME1, chk, CG12531, Catsup, CG7514, Nhe1, CG31693, kcc, zyd, CG43672, Slc45-1, CG13077, foi, CG4995, salt, Abca3, CG2930, CG4520, CG12061, CG6006, NaCP60E, Nhe3, CG8468, SLC5A11, CG7084,
CG9444, dmGlut, CG42816, slif, CG32054, CG8837, CG17139, Zip42C.1, CG30265, Ucp4B, CG1090, osy, ClC-a, Ca-alpha1D, Dic2, Rim2, CG6125, Vmat, cac, Abcd1, CG16727, Zip71B, CG13907, Tpc1, anchor,
sei, nan, Zip42C.2, CG5404, Zip99C, Ant2, ZnT33D, CG10486, CG5805, CG9254, CG9702, anne, CG18418, HisT, snu, zpg, JhI-21, CG10165, TrpA1, Abcd3, DPCoAC, Best1, Dic3, MFS1, kar,
CG5850, Efr, Buffy, sut1, CG3036, meigo, CG18788, Targ, Sln, CG8389, sut2, eag, CG14743, CG8399, prt, CG10019, aralar1, CG7881, gb, Ca-alpha1T, ldd, Nhe2, CG42260, pyx, CG14160,
Smvt, MFS3, Trpm, MFS16, ZnT41F, Calx, CG9826, Tpc2, NKCC, nemy, CG8028, CG5002, trpl, Ih, Porin2, CG7333, Balat, CG12773, MFS14, CG10413, CG14196, yin, CG7342, Tmep, Zip89B,
Shaw, Glut1, CG4630, pain, Inx7, MFS12, CG14511, ogre, RyR, Ucp4A, CG12376, KCNQ, wtrw, Prestin, CG10337, CG5687, hrm, CG8925, CG13248, CG32669, tomboy40, Tim23, CG3649, Inx3, CG6978,
MFS10, GC1, mnd, Tom40, SCaMC, Best3, CG8654, Zip48C, Debcl, Dic4, Mct1, CG11147, CG9825, out, porin, GC2, MFS17, sbm, CG8051, CG1801, CG17140, Nckx30C, CG1907, Zip88E, mfrn,
CG14856, para, Cngl, CG5532, Elk, Sh, CG1494, CG13223, MFS9, CG2187, Inx5, CG9717, ClC-c, CG31668, Bmcp, Zip102B, CG11262, CG6052, CG2003, Itpr, CG1275, CG7458, Inx6, Shawl, SLC22A,
ZnT35C, VAChT, sesB, CG42269, ZnT77C, CG7912, CG15096, Srg2, Eaat2, CG8034, Picot, Best2, Esp, MFS15, CG6126, Ucp4C, CG13801, Orct, MFS18, CG5592, VGlut, DAT, CG6928, CG8908, ChT,
ClC-b, hoe1, nompC, Ncc69, CG14855, CG6293, CG1607, CG3592, ZnT63C, CG10444, Shal, CarT, Inx2, CG5348, CG5535, Best4, CngB, CngA, Sfxn1-3, hoe2, Shab, Sfxn2, na, CG7720, CG6901,
CG7255, iav, ZnT86D, CG17167, CG7882, CG6356, CG44098, NaPi-T, CG42826, CG7091, CG31262, Eato, Eaat1, CG32053, sut3, CG9864, CG17929, CG12490, CG4743, ZnT49B, CG14744, CG17930, CG6231, CG33124, slo,
CG31213

Genes annotated directly: involved in, IEA; IBA (55):
- ABCB7 (ATP binding cassette subfamily B member 7)
- Cftr (CF transmembrane conductance regulator)
- CG10226 (uncharacterized protein)
- CG10505 (uncharacterized protein)
- CG11898 (uncharacterized protein)
- CG1208 (uncharacterized protein)
- CG1213 (uncharacterized protein)
- CG14605 (uncharacterized protein)
- CG14606 (uncharacterized protein)
- CG15406 (uncharacterized protein)
- CG15408 (uncharacterized protein)
- CG1824 (uncharacterized protein)
- CG30344 (uncharacterized protein)
- CG31100 (uncharacterized protein)
- CG31321 (uncharacterized protein)
- CG3156 (uncharacterized protein)
- CG31792 (uncharacterized protein)
- CG31793 (uncharacterized protein)
- CG3285 (uncharacterized protein)
- CG33281 (uncharacterized protein)
- CG33282 (uncharacterized protein)
- CG33934 (uncharacterized protein)
- CG4607 (uncharacterized protein)
- CG6484 (uncharacterized protein)
- CG7309 (uncharacterized protein)
- CG7627 (uncharacterized protein)
- CG7806 (uncharacterized protein)
- CG8008 (uncharacterized protein)
- CG8026 (uncharacterized protein)
- CG8046 (uncharacterized protein)
- CG8249 (uncharacterized protein)
- CG9270 (uncharacterized protein)
- Ctl1 (Choline transporter-like 1)
- Ctl2 (Choline transporter-like 2)
- Glut3 (Glucose transporter type 3)
- Hmt-1 (Heavy metal tolerance factor 1)
- Indy (I'm not dead yet)
- Indy-2 (I'm not dead yet 2)
- Mdr49 (Multi drug resistance 49)
- Mdr50 (Multi drug resistance 50)
- Mdr65 (Multi drug resistance 65)
- MRP (Multidrug-Resistance like Protein 1)
- Mrp4 (Multidrug resistance protein 4)
- Mrp5 (Multidrug resistance protein 5)
- nebu (nebulosa)
- Nha1 (Na[+]/H[+] hydrogen antiporter 1)
- Nha2 (Na[+]/H[+] hydrogen antiporter 2)
- Papst2 (PAPS transporter 2)
- pippin (pippin)
- rdog (red dog mine)
- sll (slalom)
- Sur (Sulfonylurea receptor)
- sut4 (sugar transporter 4)
- Tret1-1 (Trehalose transporter 1-1)
- Tret1-2 (Trehalose transporter 1-2)

Genes annotated directly: involved in, ISS; IBA; IEA (5):
- CG3164 (uncharacterized protein)
- CG31689 (uncharacterized protein)
- CG4822 (uncharacterized protein)
- CG9664 (uncharacterized protein)
- E23 (Early gene at 23)

Genes annotated directly: involved in, IBA; IEA (9):
CG5853, CG32091, CG11069, CG6230, CG17646, CG31121, Ae2, CG9663, Ndae1

Genes annotated directly: involved in, IEA; ISS; IBA (4):
- CG15553 (uncharacterized protein)
- CG15890 (uncharacterized protein)
- CG30345 (uncharacterized protein)
- CG42514 (uncharacterized protein)

Genes annotated directly: involved in, IEA; ISS (12):
- Oatp58Da (Organic anion transporting polypeptide 58Da)
- CG4459 (uncharacterized protein)
- Oatp33Ea (Organic anion transporting polypeptide 33Ea)
- CG17752 (uncharacterized protein)
- Oatp58Dc (Organic anion transporting polypeptide 58Dc)
- Oatp26F (Organic anion transporting polypeptide 26F)
- Oatp74D (Organic anion transporting polypeptide 74D)
- CG17751 (uncharacterized protein)
- CG14857 (uncharacterized protein)
- CG4465 (uncharacterized protein)
- Orct2 (Organic cation transporter 2)
- CG4462 (uncharacterized protein)
